myotube differentiation involved in skeletal muscle regeneration (GO:0014908)
Mus musculus, miEAA, GO Annotations indirect mature

microRNAs (5):
mmu-miR-124-3p, mmu-miR-141-3p, mmu-miR-145a-5p, mmu-miR-182-5p, mmu-miR-7b-5p
